autosomal recessive axonal Charcot-Marie-Tooth disease with vocal cord paresis
Xenopus tropicalis, Alliance of Genome Resources disease annotations

A Charcot-Marie-Tooth disease type 4 that is characterized by the absence of sensory loss with an onset age of 15 to 25 years and that has material basis in heterozygous mutation in the gene encoding heat-shock 22-kD protein-8 (HSPB8) on chromosome 12q24.

Identifier: DOID:0051028
Synonyms: Charcot-Marie-Tooth Disease Type 4A, Axonal Form; Charcot-Marie-Tooth neuropathy, axonal, with vocal cord paresis, autosomal recessive; Charcot-Marie-Tooth with vocal cord paresis; CMT2 WITH VOCAL CORD PARESIS, AUTOSOMAL RECESSIVE; NEUROPATHY, AXONAL, WITH VOCAL CORD PARESIS, AUTOSOMAL RECESSIVE
Parent terms: is a Charcot-Marie-Tooth disease type 4; is a autosomal recessive disease; is a Vocal Cord Paralysis
Evidence codes: IEA electronic annotation

Associated genes (1):
- gdap1 (ganglioside induced differentiation associated protein 1): implicated via orthology, IEA based on GDAP1 (Hsa)
